Gene signatures from one study
Organism: Homo sapiens
Source: MSigDB 2026.2.Hs, chemical and genetic perturbations

5 genes: ETV1, KIR2DS4, LHX2, MAGEA3, MET
These are: Acute stage-specific genes for adult T cell leukemia (ATL). Source: Table 4S.
Set name: CHOI_ATL_ACUTE_STAGE

18 genes: CTDSP2, LRRC8D, SPTBN1, CMTM6, SERBP1, HSPD1, ANAPC16, PPP1CC, MDH1, GTF3A, CGGBP1, NCOA3, UBE2E1, LBH, ATP6V1A, SUMO1, IARS1, MAT2B
These are: Genes down-regulated in adult T-cell leukemia (ATL), chronic vs acute clinical condition. Source: Table 2S: up in acute.
Set name: CHOI_ATL_CHRONIC_VS_ACUTE_DN

44 genes: ATP5F1A, BMI1, C11orf21, CCDC90B, CCT3, CD52, CFAP20, CMTM6, DESI2, DUT, EIF5, FTL, GMFB, GORASP2, HSPA4, IL17RA, MRFAP1L1, MTRF1L, NAP1L1, NREP, PLEKHA5, PLEKHJ1, PPP2R2A, PRP4K, PUM2, R3HDM1, RAB5IF, RALA, RAPGEF2, RBBP4, RRAGC, SEC11A, SEC23B, SINHCAF, SLC25A46, SMIM19, SRPRB, ST13, TARDBP, TOMM70, TSPO, TTYH2, UBE2E1, ZNF544
These are: Genes used to predict the clinical stages of acute T-cell leukemia (ATL): chronic vs acute. Source: Table 3S.
Set name: CHOI_ATL_STAGE_PREDICTOR

Publication: Choi YL et al., PMID 16909099
Datasets: GSE1466
Abstract: Adult T-cell leukemia (ATL) is an intractable malignancy of CD4+ T cells that is etiologically associated with infection by human T-cell leukemia virus-type I. Most individuals in the chronic stage of ATL eventually undergo progression to a highly aggressive acute stage. To clarify the mechanism responsible for this stage progression, we isolated CD4+ cells from individuals in the chronic (n=19) or acute (n=22) stages of ATL and subjected them to profiling of gene expression with DNA microarrays containing >44,000 probe sets. Changes in chromosome copy number were also examined for 24 cell specimens with the use of microarrays harboring approximately 50,000 probe sets. Stage-dependent changes in gene expression profile and chromosome copy number were apparent. Furthermore, expression of the gene for MET, a receptor tyrosine kinase for hepatocyte growth factor (HGF), was shown to be specific to the acute stage of ATL, and the plasma concentration of HGF was increased in individuals in either the acute or chronic stage. HGF induced proliferation of a MET-positive ATL cell line, and this effect was blocked by antibodies to HGF. The HGF-MET signaling pathway is thus a potential therapeutic target for ATL.
